Organism: Homo sapiens
Source: miEAA, miRPathDB GO Biological process mature

microRNAs (26):
hsa-miR-101-3p, hsa-miR-10b-5p, hsa-miR-126-3p, hsa-miR-130a-3p, hsa-miR-146a-5p, hsa-miR-148a-3p, hsa-miR-150-3p, hsa-miR-155-5p, hsa-miR-183-5p, hsa-miR-199a-5p, hsa-miR-19a-3p, hsa-miR-200a-3p, hsa-miR-200b-3p, hsa-miR-200c-3p, hsa-miR-205-5p, hsa-miR-21-5p, hsa-miR-223-3p, hsa-miR-26a-5p, hsa-miR-29a-3p, hsa-miR-29b-3p, hsa-miR-30b-5p, hsa-miR-34a-3p, hsa-miR-34a-5p, hsa-miR-421, hsa-miR-574-3p,
hsa-miR-92a-2-5p

microRNA set: positive regulation of histone modification
